Organism: Mus musculus (genes given as human orthologs)
Source: ChEA3, ENCODE ChIP-seq library
Content: genes bound by the factor in one ENCODE ChIP-seq experiment

Putative targets (1673):
KCNK13, NME6, SMYD3, S100A6, MYO19, LAMC1, ITGA8, SLC36A1, ADNP, TBX3, BAZ2A, USP47, TGFB3, ABCA3, CDC73, LPCAT4, CTSO, SLC9A1, SRGAP1, TSC22D3, APBA1, ANKS1A, GAREM1, CCDC126, CCBE1,
SLC9A4, BOLL, SLC39A13, TPCN2, KCTD11, C2CD4B, MFSD6L, TSLIG3B, NECAP2, RPRM, ANKRD39, SLC37A1, BSCL2, GULP1, RIN1, PPP1R8, ATP7A, PCDHB4, DAPK1, PTPN9, COG2, KDM3B, INTS14, MRPS12, MET,
LRRTM4, ERC2, RUFY4, EPHB1, RAPGEF1, EID2B, HDAC10, TCHP, OCEL1, MTHFD2L, RASL11A, FAM222A, CXCL1, CTSA, UTP25, COX11, PEX5L, RPL26, NPY1R, CENATAC, GTF2H2, FRG1, BOLA3, MED20, CNNM4,
PCDHA12, SNX33, TOX4, TMEM126A, PRKAA1, TAF1C, SNCB, NDUFC1, ENC1, ARSB, INTS1, DIP2B, TOP3B, GMFG, RMND5B, CERCAM, KCNK15, SLC35E4, SLITRK5, PHRF1, TIMCC, SNAI2, LIG4, TLR6, IGSF11,
CEBPB, SMPDL3B, VEGFA, RNPEPL1, PLD5, NOMO1, TSPAN13, MDP1, SLC37A2, GIMAP5, PSIP1, PTPRE, KIFC1, WHAMM, PDS5A, BPIFB1, POGLUT3, CXCR4, PRXL2C, LRRTM3, RNF144A, KLHDC3, APBB2, MIPEP, MAN2B2,
SEMA5B, PHLDB2, KLHL24, SCN8A, VPS4A, PGGHG, MIDN, DHRS4, PEX1, KIF1B, MTERF1, CCDC6, SLC13A5, RTBDN, TAFA2, CSNK2A2, KIF17, RAB12, TOR1AIP1, AGFG1, MRM1, ZBTB41, AMDHD1, HMGCS2, MGST3,
GHR, VTA1, SERPINB9, CHD9, ITGA10, USP51, PXYLP1, BAMBI, TOMM22, ISLR2, SYNM, NTRK1, PCDHB14, SOCS1, EXOSC8, THNSL2, GATA6, IRAK2, ITPA, ARL2, ZDHHC1, MYO1H, RNF150, TNFRSF21, TIGD2,
PARL, THUMPD1, RRP9, SPR, MEIS3, DNM1, FUZ, GPSM2, TTC5, DUSP12, VLDLR, CST6, RRS1, STX3, SLC25A37, RARS1, PLK2, SMTNL2, PARP16, SPATA3, EPDR1, NOL4, RGS20, GJA4, MIR148B,
SOX8, BTF3, ADAM32, HOMER3, DPYSL3, HAUS4, MTHFD2, CRBN, ALKBH7, COIL, ATCAY, METTL25B, YKT6, SYNGR1, RAB13, PDLIM7, REV1, PPP1R9B, GIN1, STAG1, ROBO1, NTNG2, RPS26, RND3, APOO,
TRPC4, DBNL, GRM1, TONSL, ATP5MC2, MAP3K5, NR2C1, RPS4Y2, SNORD99, APP, SCARNA2, WDR70, SLC25A5, CCDC124, GNG8, ERICH2, MGAT4C, MTHFD1L, CBLC, CHP1, SH3BP5, CBR3, ADRM1, DENR, UGGT2,
DLGAP4, PLEKHG4, KCTD18, SDK1, CPSF1, ELF4, NOP10, RPS14, ADRA1B, MIR762, MLLT1, ABCA2, ADCK5, TMPPE, MROH5, MAP7, ZCWPW1, OTUD3, NDUFB10, ACOT2, POLM, CORO2A, EXTL3, PCDHGA11, MTMR6,
HOXC5, TACC1, CDKN2B, MAD2L2, RTN4R, EOGT, CTC1, FOXS1, FRS3, TEKT5, NRG3, PKDREJ, HPS1, FBXO6, TTC34, C1RL, RTCA, GAA, NCK1, WNT7A, COL23A1, SSR4, GPR135, PPP2R2A, PCDHGA1,
SEZ6L, ADORA2A, NLE1, ENDOV, MRPL11, DNAJB9, ZSWIM7, ANKRD46, AURKAIP1, BCL2L1, GSTO2, IFT46, SCT, CDK5RAP3, CTSH, DDX47, HMCN1, RIPOR1, LY6G5B, HAS3, PER2, TCAM1P, RPS17, TLL1, REXO1,
MIR187, TMEM134, SLC35D2, MCPH1, MROH1, DDX46, GPR160, CMYA5, ING5, RBM48, SELL, GDPD1, MYO1D, GYS1, WNT1, CDH22, NUDT5, NBN, CUL5, RBM15B, MYCL, CLPB, KLF5, CCDC138, TFAP2A,
STOML1, H6PD, SERINC3, FLRT3, YTHDF2, DHFR, GABPB2, TTLL6, USH1G, IQGAP2, RABIF, GLRA1, EFCAB6, AMIGO3, GAS2L1, PLPP6, B3GALT6, SOX15, UTP6, CRLS1, HAPLN2, PSMC3IP, FBXO42, MOB3B, THAP11,
MAN2A2, PLEC, STXBP4, SPHKAP, HAUS7, SCG2, PABPC4, RPL11, SPAG6, GRIN2B, CYP1A1, TBC1D4, ST6GALNAC5, COL5A1, SBK2, HTR3B, NEU1, SF3A3, GRIK4, LAMC3, PRKAG3, BCL9L, NDUFA6, CUEDC2, HOGA1,
RFC3, UQCC2, SLC25A22, HS3ST5, MC5R, RTL9, METTL24, NELL2, MRPL23, INTS7, TNFAIP3, GPR37, PGAP2, SPNS2, PTS, SIK2, KCNJ11, RUSC2, KCNH4, DUSP23, GET1, PCDH15, STAG2, SNORA44, ANKLE1,
MFSD8, ZDHHC18, FBXO34, RAI1, AP1G2, BMS1, CNIH1, ABCB4, ARL8B, CCNC, EIF2S1, XRCC5, RAB32, FLVCR2, PXN, AHRR, SNORD52, ECHDC1, TFEB, TMEM191C, TANGO6, CAPN2, MAPT, PTGFR, B4GALT6,
PTP4A2, RRAGA, EEIG2, TAFA3, PCDHGC3, FOXD2, WDFY2, SLC47A2, VAMP5, HEBP2, DIRAS2, DUSP13B, KDM1A, NECAB2, STIMATE, LRRC75A, IGSF9, SIK1, AUP1, ERMP1, INSYN2B, CMTM6, AP1M1, TPD52L1, NEK3,
DNMT3A, FAM228B, SNX18, ZBTB45, ANKRD2, RASGRP1, ALDH5A1, KANSL1, TMEM141, SYN3, GGCT, C1QA, TRAF6, NOC3L, TMEM258, RABGGTA, RWDD3, DNMBP, CRTAC1, WDR37, ZBTB7C, ACOT9, NIPSNAP2, RSF1, IL1RAPL1,
SORL1, PPP4R3B, ATP1A1, CSK, CHST11, BSG, FADS1, SLC5A6, ARMCX5, MCM3AP, INPP1, EPHB3, PCDHGB7, MATN2, PCDHGA5, TMEM44, ACOT11, CALCA, NR1H3, MAPK1IP1L, PLPP2, SCAF8, ARMCX1, HCRTR1, FCHSD2,
MAST1, EXOG, PCDHA10, RSAD1, DNAJC12, TRPC3, TRIM2, ITGA4, RFLNB, NSG2, SEC24B, TMEM14A, PCDHGA12, HNRNPDL, EIF5B, VIPR1, RHOC, SNHG7, C1S, YBEY, SPART, EEF1E1, AP5S1, SCAF11, FLNB,
PCDHB3, NGDN, CCDC90B, AIRE, SPG7, PLPP5, LACTB2, CSNK1G1, FBXL22, MRM2, NDUFV2, SELENOM, ITPK1, FAF2, PLA2G1B, MSANTD1, PDE8B, LIX1, YDJC, SULF2, EXD1, TRPM3, SHISA2, PMPCB, CCDC85A,
GAB1, API5, CDIPT, BARX2, CCDC121, POP5, OLFML3, GLB1, TTC21B, RPL13A, ADCY5, SAAL1, DHX8, PPP1R14A, UACA, CELF1, CLDN1, ESCO1, MSH3, CAMK1D, LRRC71, KDELR1, NKAIN3, FBLN7, ETS2,
GRPR, SMARCD1, ZBTB33, PKNOX2, CNTFR, RNASEL, TRIM69, ALCAM, DTWD2, PHKG1, RGS6, SUDS3, PTPN20, RAD51D, SCAP, PDE5A, PCBP2, GABRA5, ALDH1A2, VEGFC, PPFIBP2, ZC3H7A, TMEM106C, AAMDC, RALGDS,
HASPIN, NFKBIA, POU2F1, ZC3H12B, NPDC1, FITM2, NHEJ1, IFT38, TSPAN1, RAB1A, CRYZ, HOXA10, YLPM1, UBE2O, DDX24, DCAF12L1, RRM2, ARPC3, GFM1, M6PR, IL6, PSMD1, MIR449C, PDS5B, SYBU,
ATG16L1, SCAND1, BOLA2, NFKB2, ARL5C, XTBD1, STIM1, EDARADD, TIPARP, PMM1, PCDHB2, WDR18, DNASE1L3, EGR1, GABRA2, PTPN7, HJURP, PDXDC1, AADAT, PLXNA4, TGFB1, LIMK2, LTBP2, CALHM5, PPDPF,
RAMP1, PHLDB1, ZBTB39, DDX41, CLEC2D, EFCC1, RPGR, RAB3IP, OAT, CACHD1, VSTM5, GTPBP4, HDDC3, MBD1, RSPO2, IFIH1, YARS2, BYSL, RFFL, FBXO32, NOB1, HS6ST2, HOOK3, NRG2, SLAIN2,
LIMS2, ICAM4, ADAMTS8, PPIP5K2, LY6K, KPTN, NUDT1, ASAP2, MYH11, TSTD3P, ADAMTS2, TSFM, UBE2QL1, FAM151B, VWA5B2, ASB4, DGKZ, PIP5K1C, DTX4, ATXN7L1, AMZ2, RASGEF1C, MIIP, CYB561D1, GRK5,
NKPD1, BBS10, SMIM12, CHRNA7, FAM135B, HSD3B7, TRIM46, B9D1, ASCL4, SEMA3F, UCHL3, MTF1, BUD13, ABCC5, AARS2, TMEM11, FOXO6, OXCT1, NKAIN4, PCDHGA9, SNORA61, TMEM65, LHFPL7, NME1, PRKAG2,
CEP120, ELFN1, POLR1F, UCHL5, EIF3G, DRC2, ARF5, PTPN12, PTMS, TEX261, PINX1, PARP3, CGNL1, SEMA4G, PCNT, AZI2, ASF1B, NEDD4L, VPS36, ACCS, SFN, C8A, SNX19, NOL9, KLHL11,
CCDC102A, LHFPL6, SLC30A5, SCO2, SEMA3D, CNN3, OVCA2, ALOX12, TIPE2, NCEH1, MC3R, ASF1A, SLC12A9, PRPF18, RAB4B, BDH2, PLXNC1, MARVELD3, COX14, AGO2, MYRF, PALM, ABCD4, PCID2, TFCP2L1,
CDK5R1, SLITRK6, SLC35B2, NIT2, PCP4, TPT1, UBR7, MYC, NDUFA3, SLC25A1, IPO9, HCN1, ELMO1, PTPRVP, GNPTAB, ADRA1D, DENND6B, MEGF10, CCDC177, TINF2, ANKRD44, LACC1, ZCCHC4, TAFA5, SH3GL1,
CCNY, B3GLCT, KCTD12, PAFAH2, TWSG1, SLC35B1, SNORA17A, SACK1D, PKD1L3, RPP14, BCAP31, SEMA3G, POLR3A, RASD1, SLC26A6, INSYN2A, MRPL17, NCKAP1, BTC, MAP3K15, LRRC7, FAM171A1, METTL21A, WDR38, PLXNA1,
NHLRC1, DEF8, KRTCAP2, CDH24, TSEN54, MEI4, RNF216, IDH3G, SLC7A7, NDUFAF6, PREP, ELOB, CPNE4, LSM4, SNAPIN, SLC48A1, RBM43, CHRM4, DGCR6, HMGN5, CRYBA2, CBX2, TOP1MT, PCDHA4, SGCE,
PCDHGA2, MYO5B, FPGS, RUNX2, ATP6V1G2, SCARA5, ACSS2, METTL25, LRRC49, B3GNT3, ATXN3, PPARG, RNF215, DLL3, KANK1, MSRB2, P3H2, GNA14, TMEM74B, CACNA1I, N4BP2, PGAM5, PLA2G4E, COX15, BRPF3,
CALB2, TBC1D21, ETV1, ADAMTSL5, TESK1, RNF8, MGARP, ARHGEF28, MAGEE2, TMEM232, UQCRC1, FGF7, ATMIN, GINS4, MMGT1, SORCS2, CLSTN2, PDRG1, FLII, MIF4GD, NKD2, ZC3H15, CASP2, MED23, RUFY2,
POLD1, SLCO3A1, SYT7, TRAPPC3, RAPGEF3, RPL7L1, H3-3B, NKIRAS2, PRPF38B, ANKRD13D, AP5B1, DNAJC22, PSMC4, HMG20B, IL7, GNAS, CR2, PCDHGA3, APEX2, CROCC, CREB3L1, TOMM5, PCDHGB6, CAB39, CENPB,
ADPRHL1, RPS5, SARS2, CDK17, SMIM1, WIPF2, CD200, YWHAG, POLR2C, TRAF5, POC1A, THAP2, KCNF1, MIR484, MFHAS1, ALKBH2, BSPRY, ITGA9, ADAR, PARM1, CNNM3, RHOT1, LRRC24, TNR, AMPH,
NUP210, CIAO3, SLC1A4, P4HA1, CCDC88C, UBE2L6, FAM53B, PKM, CREG2, FAM3A, PIPOX, H2AC25, BEND6, AMACR, FCHO2, MUS81, RNF14, MADCAM1, CUTC, IL20RA, GTSF1L, TENT5B, NCKIPSD, TMED3, GABARAPL1,
ZFP2, EDN1, VPS18, HCN3, KLF6, MAFA, DAGLA, SAT1, BRWD3, PCDHGA10, ZBTB34, MIR759, FRA10AC1, MIOS, ABCG1, ST6GAL1, TRPC4AP, ALDH7A1, ERCC4, ST6GALNAC3, MIR718, DET1, ANP32B, AGO1, ATF7IP,
CEBPA, HBEGF, NDUFV1, AXIN2, NABP2, LMO1, NIFK, PIGC, PARD3, RCC1, RGS9, NEMP2, SNRPE, DTD1, CUEDC1, NPFF, ATP6V0D1, CASKIN2, RPL36, DST, PRIMA1, PCDHAC1, TIMP2, SNX11, LYZL4,
DPH7, AP1AR, TAMM41, PFKL, FMNL3, RNF141, LPCAT3, CIDEB, ENTPD6, EHD1, PTPRM, ASNSD1, ATL1, RADIL, RPS15, GOT2, PCDHGB1, ANKRD6, EPHA1, PPP1CA, SLC12A5, INO80D, BRD7, SNRPD1, IDUA,
MSL3B, RRAGB, MRPS2, THUMPD2, CELF5, TIMM22, RAB24, TCAF2, PSMC6, YIPF6, CARMIL1, OMA1, NAE1, POLR2J, WDR81, TERT, UTP3, ELAVL4, BICDL2, CHST7, SOX11, MRAP2, TUBB2A, PIR, GCC1,
PLCL2, KLHDC9, MRPS16, DNLZ, CNTRL, SFR1, ZFP41, DCTPP1, MGAT5B, EP400, TPGS1, PPP2CB, SRD5A3, EDAR, GPR6, SHCBP1, PDZD9, PFN4, ACKR3, ATAD2B, FDXACB1, HUNK, CIZ1, GEMIN4, CUL4A,
NDUFAB1, CEMIP2, GSTM1, MAP2K7, PPRC1, ZNRF1, C1QL3, FXR2, BECN1, INPP5E, CLU, AQR, PCDHGA7, CDC123, USP2, SH3KBP1, TBC1D9B, IRAK1, CFL2, AMOTL2, TRIO, CMTM3, DECR2, SCGB1C1, PAXBP1,
RHOU, CCDC83, LMTK2, SCARB2, PSMD11, SCNN1G, SIRT7, TMEM201, ABR, TIRAP, NAPA, PEX7, RPS3A, NUDT8, TCERG1, P3H4, MACROH2A2, NSMCE4A, CR1L, FUCA1, C1QBP, RASSF3, SAP25, EIF3F, PPA2,
TMEM82, COASY, TMEM242, ABLIM3, USP9X, ATPSCKMT, RPP30, CABYR, MATR3, SH3GLB2, IFFO1, CFAP100, PCDHGB5, MYOF, WRAP53, RASAL1, CEBPD, CDK20, KIF23, NT5C, RDH14, UBQLN4, PCDHGB4, PCNX1, MND1,
MC1R, SH3PXD2A, PINK1, TAB1, ESS2, GPX8, YIF1A, MED11, NOP14, GIGYF1, BBC3, TMEM147, FAM199X, NR1I4, ASB6, RPL5, DNPEP, IFIT2, PRELID1, RBM45, GORASP2, GNG2, DTL, FHIP2A, PRR13,
RAB27A, DYNC1LI2, TOR2A, GNL3L, RPL32, DENND10, IGFBP7, DOP1A, DCTN1, RAB29, SPICE1, DUSP1, GLI2, HOOK2, RNF207, ZNF638, ARHGAP42, ADPGK, ZFP64, ARF6, PCDHA11, NOL11, TMEM220, UST, NLRX1,
MRPL33, RUVBL2, FAM171A2, DDX18, EXOSC6, TMCC3, AIP, GOSR1, SCPEP1, BPTF, PEG13, KCNG2, MRPL38, DHX16, ILDR2, PGA5, PIK3C2B, NDUFS2, FAM161A, PAIP2, GALNT4, MRPS14, PDGFRL, PSMB5, PNISR,
NDUFB7, YTHDC2, ALG5, VWA8, CACYBP, SUFU, RBPJL, GIMAP8, SFXN3, RPS6KA1, MCTP1, TPH2, SYS1, TSHR, TTPAL, USB1, CACNB3, PTPN2, TPPP3, DDX20, RDH10, MRPS33, SLC35F1, IRF9, DPP8,
CNEP1R1, DACT2, THEM6, FAM133B, MEAF6, ZNG1A, RAB2B, CTCF, NRXN2, TREX1, EIF2AK1, RPL10A, RNF214, PIEZO1, LTBP1, HIC1, NSFL1C, CCR10, MRPL39, ZZZ3, GLIPR1L1, GALNT14, GDA, TGFA, ACTN2,
RRP1, FOXJ1, RPLP0, TSPAN6, MMP17, TTC19, MAPK14, BACE2, SLX1B, COL6A2, ARRB2, DISP3, TGM2, PCSK7, NOL7, MAP2K1, APBA2, TRMU, MDM2, LSG1, GPR37L1, EHD3, SPEF2, PIGO, TMEM200A,
TMEM62, TRAM1, ROR1, CSGALNACT1, ADRA2B, XDH, ABHD14B, PTPRU, ARMC5, ALPK1, PSMD6, VPS37D, OTUD1, DNAJC11, DAPK2, SCN3A, MED12L, TRIB3, RFX2, UBE2E3, HOXB5, RHOV, GNPDA1, TMOD4, AFAP1L2,
MIR3065, FAM3C, ISG20L2, SPAG1, PLCB3, PPM1F, PPT2, BAK1, CDS2, IKBKG, SYNJ2, KIFAP3, NDUFAF4, GRIN3A, SIK3, STK40, RSPH6A, RNF139, MIR1199, BCL7C, PLD2, PAFAH1B3, SGSM1, MTUS2, PPP5C,
NEK7, PHLPP1, RDH11, SPNS1, HS3ST1, FAM156A, SLC25A45, PDLIM3, GLIPR2, PTPRR, CXXC1, SGCZ, SNX16, SHROOM1, ADGRB3, MAPK3, PSTK, CTNNA2, TCTN3, VEZT, RGCC, WDR41, KIF26A, TAF15, MYL6,
PAQR8, PPEF2, CNKSR1, HIF1AN, LRRC59, CBL, RFC2, UPK2, GRK4, PCDHA6, FGFR2, LETMD1, KCNH1, FNTB, ANTXR1, SECISBP2, WIF1, SNAI1, EXT2, TOR1B, SNORA16A, PRDX1, SSTR4, B4GALNT1, ZEB2,
CORO1C, CCDC110, STK4, SMIM8, TAP2, CAMTA2, UBE3D, MIA2, PEG10, ALDH16A1, SDAD1, SCAI, RPL38, NXNL2, QSER1, ZFC3H1, MCIDAS, ADRA2A, FBXO7, MMP14, ELOVL1, AAAS, LMBRD1, DCXR, ATXN1L,
ARHGAP39, N4BP2L2, MAP4K5, DHRS13, KIF20B, COMTD1, RPP21, TRIM65, FADS2, HS1BP3, RYR2, RPL27, PPFIA3, RPL36A, UNC45A, MIS18BP1, F3, DCC, TRIP4, P4HA3, FGD6, TMED4, NDUFAF3, MEGF8, ERLIN2,
PPIF, NAA20, PLCB1, MED4, BTBD6, SCRN2, SDF4, FSBP, CPE, KATNBL1, EHD2, CDK6, PIK3IP1, ASL, P3H3, TRRAP, NPPC, SRP9, NECAP1, ABCB8, MAPK9, GCLM, MIR145, CCDC142, TRAPPC5,
RELT, UPF3A, TTYH1, UQCC5, MIR338, SAMD4A, SMIM15, KCTD6, POLR2H, TYW3, RHOQ, DRC8, MELTF, CATSPER4, SETD2, COL27A1, MIR130A, GOLGB1, POLR3E, ECT2L, PIK3R5, CEP85, AP4E1, TJP2, RO60,
SLC52A3, ADAMTS17, CD55, MAN2C1, ECHDC2, RAE1, TOX, NARF, BMP1, TESMIN, DPP6, COPG1, CHD1L, RIPOR3, LRIG2, NUS1, RINT1, LIMD1, GRK2, CCDC122, ESR1, FAM187B, TMEM51, TMEM170A, ADSL,
PPARD, AHCYL1, FADS6, SPOCK1, TRPM5, CENPS, FBXO47, MRPS23, MRPL34, ATP6V1D, PRMT3, KHK, CNTNAP3, SMC3, RORA, POP7, SDF2L1, LYRM9, PXDC1, SLC4A8, CFAP43, ELOVL2, MTNR1A, NUDT17, PLEKHG5,
LAMA1, HM13, PRSS41, DUSP7, DDO, XYLB, SLC33A2, SNHG11, PIGW, LRP2BP, ANKRD52, WWOX, CAPN1, PRSS57, MLF2, ALPL, ZC3H14, AIF1L, PCDHB12, IL27RA, OLFML2A, LSM11, PRSS50, CCDC59, RALGAPB,
PPOX, SLC25A38, HOXA5, RNF43, DOCK3, GPR26, ZMYM2, CADM1, RPS29, HOXC10, ITGA3, STEAP1, RCAN2, SGPL1, METTL2A, GPRASP1, G0S2, ERFE, CAMK2D, SF3B2, MIEN1, CYBA, SNAPC5, PRRC2C, MLST8,
ZFP90, GATB, PDE4A, GOT1L1, SESN3, OCRL, CDC42BPG, KCNJ6, CTBP1, PCDHB17P, COMMD1, TAL2, R3HCC1, CAPN5, PEAR1, NAPRT, JRK, CCNA2, SNORD110, SH3GLB1, FARP1, SETD7, TIMM21

Experiment (factor, cell type, genome): CTCF CORTICALPLATE MM9
